Transcription factor: elt-2 (Transcription factor elt-2)
Species: Caenorhabditis elegans
Database: TFLink, small-scale evidence

Targets (5):
- ges-1 (Gut esterase 1): chromatin immunoprecipitation assay, inferred by curator [GTRD, ORegAnno]; PMID 7649372, 27924024, 26578589
- mtl-1 (Metallothionein-1): inferred by curator [ORegAnno]; PMID 26578589, 10514435
- mtl-2 (Metallothionein-2): chromatin immunoprecipitation assay, inferred by curator [GTRD, ORegAnno]; PMID 27924024, 26578589, 10514435
- pho-1 (Intestinal acid phosphatase): chromatin immunoprecipitation assay, inferred by curator [GTRD, ORegAnno]; PMID 27924024, 26578589, 15733671
- spl-1 (Sphingosine-1-phosphate lyase): chromatin immunoprecipitation assay, inferred by curator [GTRD, ORegAnno]; PMID 15734735, 26578589, 27924024
